countertransport
Homo sapiens, Harmonizome dataset GeneRIF Biological Term Annotations

Set type: biological term
Association: gene-biological term associations from literature-supported statements describing functions of genes
Measurement: association by literature curation

Genes (9):
GSTT1, SLC20A1, ADIPOQ, CLCN6, RBP4, NEDD4L, GSTM1, SLC9B2, SLC34A2
